Organism: Danio rerio
Source: Alliance of Genome Resources disease annotations
Evidence codes: IEA electronic annotation

Associated genes (1):
- rpl35 (ribosomal protein L35): implicated via orthology, IEA based on RPL35 (Hsa)

Disease: Diamond-Blackfan anemia 19
A Diamond-Blackfan anemia that has material basis in heterozygous mutation in the RPL35 gene on chromosome 9q33.3.
Identifier: DOID:0111886
Synonyms: DBA19; RPL35-RELATED CONDITION; RPL35-related Diamond-Blackfan anemia
Parent terms: is a autosomal dominant disease; is a Diamond-Blackfan anemia
